Organism: Danio rerio
Source: Alliance of Genome Resources disease annotations
Evidence codes: IEA electronic annotation

Associated genes (1):
- lrp4 (low density lipoprotein receptor-related protein 4): implicated via orthology, IEA based on LRP4 (Hsa), Lrp4 (Mmu)

Disease: sclerosteosis 2
A sclerosteosis that has material basis in heterozygous or homozygous mutation in the LRP4 gene on chromosome 11p11.
Identifier: DOID:0060757
Synonyms: SOST2
Parent terms: is a autosomal dominant disease; is a autosomal recessive disease; is a sclerosteosis
